Phenotype: decreased cellular cAMP level during cellular response to glucose stimulus
Species: Schizosaccharomyces pombe
Database: PomBase single-locus phenotype annotations
Description: A cell phenotype in which the amount of cyclic AMP measured in a cell is lower than normal during a cellular response to glucose stimulus.
Identifier: FYPO:0001665
Synonyms: decreased cellular cAMP level in response to glucose stimulus; decreased cellular cyclic AMP level during cellular response to glucose stimulus; reduced cellular cAMP level during cellular response to glucose stimulus
Parent terms: is a decreased cellular cAMP level

Genes whose perturbation gives this phenotype (8):
- cyr1 (adenylate cyclase): git2-7 (unknown, Not assayed or wild type, Substance quantification) PMID:8227198; cyr1-P180A (amino_acid_mutation, Not assayed or wild type, Substance quantification) PMID:15831585; cyr1-L177A,T178A (amino_acid_mutation, Not assayed or wild type, Substance quantification) PMID:15831585; 1 more
- git1 (C2 domain protein Git1): git1delta (deletion, Substance quantification) PMID:16489217; git1-1 (nucleotide_insertion, Not assayed or wild type, Substance quantification) PMID:8227198
- git3 (G-protein-coupled receptor Git3): git3-200 (unknown, Not assayed or wild type, Substance quantification) PMID:8227198
- git5 (G protein beta subunit Git5): git5-75 (unknown, Not assayed or wild type, Substance quantification) PMID:8227198
- git7 (co-chaperone Git7): git7-235 (amino_acid_mutation, Not assayed or wild type, Substance quantification) PMID:8227198
- gpa2 (heterotrimeric G protein alpha-2 subunit Gpa2): gpa2delta (deletion, Substance quantification) PMID:1340462; git8-60 (amino_acid_mutation, Not assayed or wild type, Substance quantification) PMID:8227198
- hsp90 (Hsp90 chaperone): git10-201 (amino_acid_mutation, Not assayed or wild type, Substance quantification) PMID:8227198
- pka1 (cAMP-dependent protein kinase catalytic subunit Pka1): git6-261 (unknown, Not assayed or wild type, Substance quantification) PMID:8227198
